Organism: Homo sapiens
Source: Enrichr library Rummagene signatures
Set type: gene sets mined from supplementary tables of open-access papers
Resource: https://rummagene.com/

Labelled down (120):
PSMD9, ODC1, LRRC8B, CACNA2D1, PRDM2, FBXO21, MSN, GLIS1, UNC5D, GRIP1, FBXO11, YPEL5, PPFIA1, MYH3, CKS1B, ARMCX3, AKTIP, TSPAN5, RETSAT, USP28, MORF4L1, DSCAML1, RPIA, ACCSL, SLC35D1,
EPSTI1, SEMA4D, BRD2, CC2D1B, PCMTD1, SERINC5, KDELR2, TUBGCP4, BICDL2, NASP, RSL1D1, CD99L2, TCTN1, DOCK1, SLC25A26, FAM81B, TRNT1, POFUT2, CSNK2A3, ZNF729, ZNF99, NPRL3, BLVRA, TXNDC11, AGMAT,
VRK2, SYNE1, GPCPD1, ESF1, COQ2, UNC50, TMED7, CMTM3, SON, KRT8, RIC3, TMED7-TICAM2, SP140, ZNF208, PRG4, MORN4, LBR, H1-8, CERT1, ACSL3, NADK, SETDB1, NGDN, CDKN2A, ZNF830,
GPAT4, TPP2, PAQR7, PPP2R5A, ATF6, LPCAT1, POLR3GL, TOR1A, TMEM181, EMC4, CHRNA5, NKX3-1, MARCKSL1, EFEMP1, ZNF107, F3, PSAP, PRKACA, RABGAP1, KNG1, SHISAL2B, AP4M1, SLC35E3, OCLN, CTBP1,
MFSD6, CYBRD1, MAP4, ANKS1B, MFAP1, FOXE3, ZNF91, UBIAD1, WEE2, SP140L, BMAL1, CSNK2A1, CENPE, CRCP, EIF5B, EXOSC9, RAE1, CCDC152, ITM2B, FBXO33

Gene list: PMC4162962-12864 2014 6433 MOESM6 ESM.xls-Down-Regulated-Table S6 Differentially Expressed Genes Between Oocytes And The 2-Cell Embryos
Study: PMC4162962
